microRNA set: transcription coregulator binding (GO:0001221)
Species: Homo sapiens
Database: miEAA, GO Annotations indirect mature

microRNAs (851):
hsa-let-7a-3p, hsa-let-7a-5p, hsa-let-7b-3p, hsa-let-7b-5p, hsa-let-7c-5p, hsa-let-7d-5p, hsa-let-7e-5p, hsa-let-7f-1-3p, hsa-let-7f-2-3p, hsa-let-7f-5p, hsa-let-7g-5p, hsa-let-7i-5p, hsa-miR-1-3p, hsa-miR-100-5p, hsa-miR-101-3p, hsa-miR-101-5p, hsa-miR-106a-5p, hsa-miR-106b-5p, hsa-miR-10a-5p, hsa-miR-10b-5p, hsa-miR-1179, hsa-miR-1184, hsa-miR-1185-1-3p, hsa-miR-1185-2-3p, hsa-miR-1185-5p,
hsa-miR-1193, hsa-miR-1200, hsa-miR-1207-5p, hsa-miR-122-5p, hsa-miR-1224-3p, hsa-miR-1226-3p, hsa-miR-1229-3p, hsa-miR-122b-3p, hsa-miR-122b-5p, hsa-miR-1233-3p, hsa-miR-1234-3p, hsa-miR-1236-3p, hsa-miR-1238-5p, hsa-miR-124-3p, hsa-miR-1246, hsa-miR-1247-3p, hsa-miR-1248, hsa-miR-1250-3p, hsa-miR-1253, hsa-miR-125a-3p, hsa-miR-125a-5p, hsa-miR-125b-5p, hsa-miR-126-5p, hsa-miR-1260a, hsa-miR-1260b,
hsa-miR-127-5p, hsa-miR-1273h-5p, hsa-miR-1277-3p, hsa-miR-1277-5p, hsa-miR-128-3p, hsa-miR-129-2-3p, hsa-miR-129-5p, hsa-miR-1290, hsa-miR-1292-3p, hsa-miR-1294, hsa-miR-1296-3p, hsa-miR-1297, hsa-miR-1301-3p, hsa-miR-1304-5p, hsa-miR-1305, hsa-miR-130a-3p, hsa-miR-130b-3p, hsa-miR-130b-5p, hsa-miR-1321, hsa-miR-1322, hsa-miR-133a-3p, hsa-miR-133b, hsa-miR-1343-3p, hsa-miR-1343-5p, hsa-miR-135a-5p,
hsa-miR-135b-5p, hsa-miR-137-3p, hsa-miR-138-5p, hsa-miR-139-5p, hsa-miR-140-5p, hsa-miR-141-3p, hsa-miR-141-5p, hsa-miR-142-3p, hsa-miR-144-3p, hsa-miR-145-5p, hsa-miR-1468-3p, hsa-miR-146a-5p, hsa-miR-1470, hsa-miR-148a-3p, hsa-miR-148a-5p, hsa-miR-149-3p, hsa-miR-149-5p, hsa-miR-150-3p, hsa-miR-150-5p, hsa-miR-151a-3p, hsa-miR-151a-5p, hsa-miR-153-5p, hsa-miR-154-3p, hsa-miR-154-5p, hsa-miR-155-5p,
hsa-miR-15a-3p, hsa-miR-15a-5p, hsa-miR-15b-5p, hsa-miR-16-1-3p, hsa-miR-16-2-3p, hsa-miR-16-5p, hsa-miR-17-5p, hsa-miR-181a-5p, hsa-miR-181b-5p, hsa-miR-181d-5p, hsa-miR-182-5p, hsa-miR-1825, hsa-miR-1827, hsa-miR-183-3p, hsa-miR-184, hsa-miR-185-3p, hsa-miR-185-5p, hsa-miR-186-3p, hsa-miR-186-5p, hsa-miR-187-5p, hsa-miR-188-5p, hsa-miR-18a-3p, hsa-miR-18a-5p, hsa-miR-18b-5p, hsa-miR-190a-3p,
hsa-miR-1910-5p, hsa-miR-1913, hsa-miR-1914-3p, hsa-miR-192-3p, hsa-miR-192-5p, hsa-miR-193b-3p, hsa-miR-194-5p, hsa-miR-195-3p, hsa-miR-195-5p, hsa-miR-196a-5p, hsa-miR-196b-5p, hsa-miR-197-3p, hsa-miR-1976, hsa-miR-198, hsa-miR-19a-3p, hsa-miR-19a-5p, hsa-miR-19b-1-5p, hsa-miR-19b-2-5p, hsa-miR-19b-3p, hsa-miR-200a-3p, hsa-miR-200a-5p, hsa-miR-200b-3p, hsa-miR-200c-3p, hsa-miR-202-3p, hsa-miR-203a-3p,
hsa-miR-204-5p, hsa-miR-205-3p, hsa-miR-2054, hsa-miR-206, hsa-miR-208a-5p, hsa-miR-208b-5p, hsa-miR-20a-5p, hsa-miR-20b-5p, hsa-miR-21-3p, hsa-miR-21-5p, hsa-miR-210-3p, hsa-miR-210-5p, hsa-miR-211-5p, hsa-miR-2110, hsa-miR-2113, hsa-miR-2115-3p, hsa-miR-212-3p, hsa-miR-214-3p, hsa-miR-215-5p, hsa-miR-216a-3p, hsa-miR-216b-3p, hsa-miR-218-5p, hsa-miR-22-3p, hsa-miR-221-3p, hsa-miR-222-3p,
hsa-miR-223-3p, hsa-miR-2355-3p, hsa-miR-2355-5p, hsa-miR-2392, hsa-miR-23a-3p, hsa-miR-23a-5p, hsa-miR-23b-3p, hsa-miR-23b-5p, hsa-miR-24-3p, hsa-miR-2467-3p, hsa-miR-25-3p, hsa-miR-25-5p, hsa-miR-2681-5p, hsa-miR-2682-5p, hsa-miR-26a-5p, hsa-miR-26b-3p, hsa-miR-26b-5p, hsa-miR-27a-3p, hsa-miR-27b-3p, hsa-miR-296-3p, hsa-miR-296-5p, hsa-miR-29a-3p, hsa-miR-29b-2-5p, hsa-miR-29b-3p, hsa-miR-29c-3p,
hsa-miR-300, hsa-miR-301a-3p, hsa-miR-301b-3p, hsa-miR-302a-3p, hsa-miR-302a-5p, hsa-miR-302b-3p, hsa-miR-302c-3p, hsa-miR-302d-3p, hsa-miR-302e, hsa-miR-3065-3p, hsa-miR-3065-5p, hsa-miR-3074-5p, hsa-miR-30a-3p, hsa-miR-30a-5p, hsa-miR-30b-3p, hsa-miR-30b-5p, hsa-miR-30c-1-3p, hsa-miR-30c-2-3p, hsa-miR-30c-5p, hsa-miR-30d-3p, hsa-miR-30d-5p, hsa-miR-30e-3p, hsa-miR-30e-5p, hsa-miR-31-3p, hsa-miR-31-5p,
hsa-miR-3121-5p, hsa-miR-3125, hsa-miR-3127-3p, hsa-miR-3133, hsa-miR-3140-3p, hsa-miR-3140-5p, hsa-miR-3144-3p, hsa-miR-3145-5p, hsa-miR-3148, hsa-miR-3150a-3p, hsa-miR-3150b-3p, hsa-miR-3153, hsa-miR-3156-3p, hsa-miR-3157-3p, hsa-miR-3157-5p, hsa-miR-3159, hsa-miR-3161, hsa-miR-3162-3p, hsa-miR-3163, hsa-miR-3167, hsa-miR-3171, hsa-miR-3173-3p, hsa-miR-3173-5p, hsa-miR-3177-3p, hsa-miR-3180-5p,
hsa-miR-3184-5p, hsa-miR-3189-5p, hsa-miR-3194-3p, hsa-miR-32-3p, hsa-miR-32-5p, hsa-miR-320a-3p, hsa-miR-320b, hsa-miR-323a-3p, hsa-miR-323b-3p, hsa-miR-324-3p, hsa-miR-324-5p, hsa-miR-326, hsa-miR-328-5p, hsa-miR-329-3p, hsa-miR-330-3p, hsa-miR-331-3p, hsa-miR-335-3p, hsa-miR-335-5p, hsa-miR-338-3p, hsa-miR-339-5p, hsa-miR-33a-5p, hsa-miR-33b-3p, hsa-miR-33b-5p, hsa-miR-342-3p, hsa-miR-342-5p,
hsa-miR-34a-3p, hsa-miR-34a-5p, hsa-miR-34b-3p, hsa-miR-34b-5p, hsa-miR-34c-3p, hsa-miR-34c-5p, hsa-miR-3605-5p, hsa-miR-361-3p, hsa-miR-361-5p, hsa-miR-3611, hsa-miR-3613-3p, hsa-miR-3613-5p, hsa-miR-362-3p, hsa-miR-3622a-3p, hsa-miR-3622b-3p, hsa-miR-3622b-5p, hsa-miR-3646, hsa-miR-3650, hsa-miR-365a-3p, hsa-miR-3662, hsa-miR-3665, hsa-miR-3666, hsa-miR-3667-3p, hsa-miR-3668, hsa-miR-3678-3p,
hsa-miR-3679-5p, hsa-miR-3681-3p, hsa-miR-3688-5p, hsa-miR-3689a-3p, hsa-miR-3689b-3p, hsa-miR-3689c, hsa-miR-3689d, hsa-miR-369-3p, hsa-miR-3692-3p, hsa-miR-370-3p, hsa-miR-370-5p, hsa-miR-371a-3p, hsa-miR-372-3p, hsa-miR-373-3p, hsa-miR-374a-5p, hsa-miR-374b-5p, hsa-miR-375-3p, hsa-miR-376c-3p, hsa-miR-377-3p, hsa-miR-377-5p, hsa-miR-378a-3p, hsa-miR-378a-5p, hsa-miR-381-3p, hsa-miR-3916, hsa-miR-3919,
hsa-miR-3924, hsa-miR-3926, hsa-miR-3927-3p, hsa-miR-3929, hsa-miR-3934-3p, hsa-miR-3934-5p, hsa-miR-3940-3p, hsa-miR-3941, hsa-miR-3973, hsa-miR-410-3p, hsa-miR-423-3p, hsa-miR-423-5p, hsa-miR-4251, hsa-miR-4255, hsa-miR-4257, hsa-miR-4258, hsa-miR-4264, hsa-miR-4270, hsa-miR-4271, hsa-miR-4276, hsa-miR-4278, hsa-miR-4282, hsa-miR-4286, hsa-miR-4287, hsa-miR-4289,
hsa-miR-429, hsa-miR-4290, hsa-miR-4292, hsa-miR-4295, hsa-miR-4297, hsa-miR-4300, hsa-miR-4301, hsa-miR-4307, hsa-miR-4308, hsa-miR-4312, hsa-miR-4316, hsa-miR-4323, hsa-miR-4324, hsa-miR-4328, hsa-miR-4422, hsa-miR-4425, hsa-miR-4426, hsa-miR-4428, hsa-miR-4432, hsa-miR-4433b-3p, hsa-miR-4434, hsa-miR-4436b-5p, hsa-miR-4438, hsa-miR-4441, hsa-miR-4447,
hsa-miR-4450, hsa-miR-4453, hsa-miR-4458, hsa-miR-4465, hsa-miR-4469, hsa-miR-4472, hsa-miR-4474-3p, hsa-miR-4478, hsa-miR-4481, hsa-miR-4493, hsa-miR-449a, hsa-miR-449b-5p, hsa-miR-449c-3p, hsa-miR-449c-5p, hsa-miR-4500, hsa-miR-450a-2-3p, hsa-miR-4510, hsa-miR-4516, hsa-miR-451a, hsa-miR-4524a-3p, hsa-miR-4524b-3p, hsa-miR-4530, hsa-miR-4533, hsa-miR-4536-5p, hsa-miR-4538,
hsa-miR-4539, hsa-miR-454-3p, hsa-miR-455-3p, hsa-miR-4635, hsa-miR-4640-5p, hsa-miR-4641, hsa-miR-4643, hsa-miR-4647, hsa-miR-4650-3p, hsa-miR-4655-5p, hsa-miR-4659a-5p, hsa-miR-4659b-5p, hsa-miR-466, hsa-miR-4662b, hsa-miR-4663, hsa-miR-4664-5p, hsa-miR-4666a-3p, hsa-miR-4667-3p, hsa-miR-4667-5p, hsa-miR-4668-5p, hsa-miR-4671-3p, hsa-miR-4672, hsa-miR-4675, hsa-miR-4677-3p, hsa-miR-4679,
hsa-miR-4681, hsa-miR-4685-3p, hsa-miR-4690-3p, hsa-miR-4691-3p, hsa-miR-4691-5p, hsa-miR-4694-3p, hsa-miR-4698, hsa-miR-4699-3p, hsa-miR-4700-5p, hsa-miR-4701-5p, hsa-miR-4707-3p, hsa-miR-4709-3p, hsa-miR-4711-5p, hsa-miR-4716-3p, hsa-miR-4722-3p, hsa-miR-4722-5p, hsa-miR-4724-3p, hsa-miR-4724-5p, hsa-miR-4725-3p, hsa-miR-4725-5p, hsa-miR-4726-5p, hsa-miR-4728-5p, hsa-miR-4729, hsa-miR-4733-3p, hsa-miR-4734,
hsa-miR-4735-3p, hsa-miR-4736, hsa-miR-4739, hsa-miR-4741, hsa-miR-4743-5p, hsa-miR-4745-5p, hsa-miR-4747-5p, hsa-miR-4749-3p, hsa-miR-4750-3p, hsa-miR-4755-5p, hsa-miR-4756-5p, hsa-miR-4758-3p, hsa-miR-4758-5p, hsa-miR-4762-5p, hsa-miR-4763-3p, hsa-miR-4765, hsa-miR-4769-3p, hsa-miR-4774-5p, hsa-miR-4775, hsa-miR-4776-3p, hsa-miR-4779, hsa-miR-4781-3p, hsa-miR-4784, hsa-miR-4786-3p, hsa-miR-4789-3p,
hsa-miR-4796-3p, hsa-miR-4797-3p, hsa-miR-4797-5p, hsa-miR-4798-5p, hsa-miR-483-3p, hsa-miR-484, hsa-miR-485-3p, hsa-miR-486-3p, hsa-miR-486-5p, hsa-miR-487a-3p, hsa-miR-487b-3p, hsa-miR-488-3p, hsa-miR-488-5p, hsa-miR-490-5p, hsa-miR-491-3p, hsa-miR-491-5p, hsa-miR-493-5p, hsa-miR-494-3p, hsa-miR-495-3p, hsa-miR-497-3p, hsa-miR-497-5p, hsa-miR-498-5p, hsa-miR-499b-5p, hsa-miR-5003-5p, hsa-miR-5006-3p,
hsa-miR-5010-3p, hsa-miR-5011-5p, hsa-miR-504-5p, hsa-miR-506-5p, hsa-miR-508-5p, hsa-miR-5089-3p, hsa-miR-510-3p, hsa-miR-512-5p, hsa-miR-513a-5p, hsa-miR-513c-5p, hsa-miR-514b-5p, hsa-miR-515-3p, hsa-miR-516a-5p, hsa-miR-5189-3p, hsa-miR-518a-5p, hsa-miR-5190, hsa-miR-5194, hsa-miR-5196-5p, hsa-miR-5197-3p, hsa-miR-5197-5p, hsa-miR-519a-3p, hsa-miR-519b-3p, hsa-miR-519c-3p, hsa-miR-519d-3p, hsa-miR-519e-3p,
hsa-miR-520a-3p, hsa-miR-520a-5p, hsa-miR-520b-3p, hsa-miR-520c-3p, hsa-miR-520d-3p, hsa-miR-520d-5p, hsa-miR-520e-3p, hsa-miR-520f-5p, hsa-miR-520g-3p, hsa-miR-520h, hsa-miR-524-5p, hsa-miR-525-5p, hsa-miR-526b-3p, hsa-miR-527, hsa-miR-532-3p, hsa-miR-539-3p, hsa-miR-539-5p, hsa-miR-541-5p, hsa-miR-543, hsa-miR-544b, hsa-miR-548a-5p, hsa-miR-548aa, hsa-miR-548ab, hsa-miR-548ac, hsa-miR-548ad-5p,
hsa-miR-548ae-3p, hsa-miR-548ae-5p, hsa-miR-548ah-3p, hsa-miR-548aj-3p, hsa-miR-548aj-5p, hsa-miR-548ak, hsa-miR-548am-3p, hsa-miR-548am-5p, hsa-miR-548ap-3p, hsa-miR-548ap-5p, hsa-miR-548aq-3p, hsa-miR-548aq-5p, hsa-miR-548ar-5p, hsa-miR-548as-3p, hsa-miR-548as-5p, hsa-miR-548at-3p, hsa-miR-548au-3p, hsa-miR-548au-5p, hsa-miR-548aw, hsa-miR-548ay-3p, hsa-miR-548ay-5p, hsa-miR-548b-5p, hsa-miR-548bb-3p, hsa-miR-548bb-5p, hsa-miR-548c-3p,
hsa-miR-548c-5p, hsa-miR-548d-3p, hsa-miR-548d-5p, hsa-miR-548e-5p, hsa-miR-548f-5p, hsa-miR-548g-5p, hsa-miR-548h-3p, hsa-miR-548h-5p, hsa-miR-548i, hsa-miR-548j-3p, hsa-miR-548j-5p, hsa-miR-548l, hsa-miR-548o-5p, hsa-miR-548s, hsa-miR-548t-3p, hsa-miR-548v, hsa-miR-548w, hsa-miR-548x-3p, hsa-miR-548x-5p, hsa-miR-548y, hsa-miR-548z, hsa-miR-555, hsa-miR-5580-3p, hsa-miR-5581-3p, hsa-miR-5581-5p,
hsa-miR-5582-3p, hsa-miR-5582-5p, hsa-miR-5586-3p, hsa-miR-5586-5p, hsa-miR-5589-3p, hsa-miR-5589-5p, hsa-miR-559, hsa-miR-5590-5p, hsa-miR-5591-5p, hsa-miR-561-3p, hsa-miR-567, hsa-miR-5681b, hsa-miR-5685, hsa-miR-5688, hsa-miR-5692b, hsa-miR-5692c, hsa-miR-5696, hsa-miR-5699-5p, hsa-miR-570-3p, hsa-miR-5703, hsa-miR-574-3p, hsa-miR-574-5p, hsa-miR-579-3p, hsa-miR-580-3p, hsa-miR-586,
hsa-miR-588, hsa-miR-595, hsa-miR-596, hsa-miR-599, hsa-miR-603, hsa-miR-605-3p, hsa-miR-6069, hsa-miR-607, hsa-miR-6073, hsa-miR-6077, hsa-miR-6081, hsa-miR-6083, hsa-miR-6086, hsa-miR-6090, hsa-miR-612, hsa-miR-6124, hsa-miR-6126, hsa-miR-6127, hsa-miR-6129, hsa-miR-6130, hsa-miR-6133, hsa-miR-6134, hsa-miR-615-3p, hsa-miR-6165, hsa-miR-617,
hsa-miR-619-5p, hsa-miR-621, hsa-miR-622, hsa-miR-624-3p, hsa-miR-625-5p, hsa-miR-627-3p, hsa-miR-627-5p, hsa-miR-644a, hsa-miR-6504-3p, hsa-miR-6505-3p, hsa-miR-6507-3p, hsa-miR-6508-3p, hsa-miR-6509-3p, hsa-miR-6511b-5p, hsa-miR-652-3p, hsa-miR-653-5p, hsa-miR-655-5p, hsa-miR-656-3p, hsa-miR-657, hsa-miR-659-3p, hsa-miR-660-3p, hsa-miR-663b, hsa-miR-664a-3p, hsa-miR-664b-3p, hsa-miR-670-3p,
hsa-miR-670-5p, hsa-miR-671-5p, hsa-miR-6721-5p, hsa-miR-6726-5p, hsa-miR-6727-3p, hsa-miR-6728-3p, hsa-miR-6733-5p, hsa-miR-6734-3p, hsa-miR-6734-5p, hsa-miR-6738-5p, hsa-miR-6739-3p, hsa-miR-6739-5p, hsa-miR-6740-3p, hsa-miR-6740-5p, hsa-miR-6743-3p, hsa-miR-6746-3p, hsa-miR-6747-3p, hsa-miR-6749-3p, hsa-miR-6752-3p, hsa-miR-6754-5p, hsa-miR-6755-5p, hsa-miR-6756-3p, hsa-miR-6757-3p, hsa-miR-6758-3p, hsa-miR-676-3p,
hsa-miR-6763-5p, hsa-miR-6765-3p, hsa-miR-6765-5p, hsa-miR-6769a-3p, hsa-miR-6770-5p, hsa-miR-6771-3p, hsa-miR-6779-3p, hsa-miR-6779-5p, hsa-miR-6780a-5p, hsa-miR-6780b-5p, hsa-miR-6782-3p, hsa-miR-6782-5p, hsa-miR-6783-3p, hsa-miR-6783-5p, hsa-miR-6784-3p, hsa-miR-6785-5p, hsa-miR-6788-5p, hsa-miR-6789-3p, hsa-miR-6789-5p, hsa-miR-6791-5p, hsa-miR-6792-3p, hsa-miR-6793-3p, hsa-miR-6794-5p, hsa-miR-6795-3p, hsa-miR-6795-5p,
hsa-miR-6796-3p, hsa-miR-6799-3p, hsa-miR-6802-3p, hsa-miR-6804-5p, hsa-miR-6805-5p, hsa-miR-6809-5p, hsa-miR-6810-5p, hsa-miR-6811-5p, hsa-miR-6815-5p, hsa-miR-6816-3p, hsa-miR-6817-5p, hsa-miR-6818-5p, hsa-miR-6824-5p, hsa-miR-6826-3p, hsa-miR-6826-5p, hsa-miR-6827-5p, hsa-miR-6831-5p, hsa-miR-6832-3p, hsa-miR-6834-3p, hsa-miR-6835-3p, hsa-miR-6835-5p, hsa-miR-6841-5p, hsa-miR-6846-5p, hsa-miR-6847-5p, hsa-miR-6848-5p,
hsa-miR-6851-5p, hsa-miR-6852-5p, hsa-miR-6854-3p, hsa-miR-6857-5p, hsa-miR-6859-3p, hsa-miR-6859-5p, hsa-miR-6862-3p, hsa-miR-6865-5p, hsa-miR-6867-5p, hsa-miR-6868-3p, hsa-miR-6870-3p, hsa-miR-6871-5p, hsa-miR-6872-3p, hsa-miR-6873-5p, hsa-miR-6880-5p, hsa-miR-6882-3p, hsa-miR-6883-5p, hsa-miR-6885-3p, hsa-miR-6885-5p, hsa-miR-6887-3p, hsa-miR-6887-5p, hsa-miR-6890-3p, hsa-miR-6891-5p, hsa-miR-6893-3p, hsa-miR-7-1-3p,
hsa-miR-7-2-3p, hsa-miR-7-5p, hsa-miR-7106-5p, hsa-miR-7107-5p, hsa-miR-7108-3p, hsa-miR-7108-5p, hsa-miR-7109-3p, hsa-miR-7109-5p, hsa-miR-711, hsa-miR-7112-3p, hsa-miR-7112-5p, hsa-miR-7150, hsa-miR-7151-3p, hsa-miR-7152-5p, hsa-miR-7159-5p, hsa-miR-7160-3p, hsa-miR-7160-5p, hsa-miR-744-5p, hsa-miR-758-3p, hsa-miR-760, hsa-miR-764, hsa-miR-765, hsa-miR-766-5p, hsa-miR-767-3p, hsa-miR-770-5p,
hsa-miR-7702, hsa-miR-7843-3p, hsa-miR-7847-3p, hsa-miR-7848-3p, hsa-miR-7849-3p, hsa-miR-7852-3p, hsa-miR-7855-5p, hsa-miR-7974, hsa-miR-7977, hsa-miR-7978, hsa-miR-8062, hsa-miR-8074, hsa-miR-8076, hsa-miR-8077, hsa-miR-8080, hsa-miR-8081, hsa-miR-8083, hsa-miR-8086, hsa-miR-8088, hsa-miR-8089, hsa-miR-8485, hsa-miR-873-5p, hsa-miR-874-3p, hsa-miR-875-5p, hsa-miR-876-5p,
hsa-miR-877-3p, hsa-miR-877-5p, hsa-miR-885-5p, hsa-miR-887-5p, hsa-miR-889-5p, hsa-miR-891a-3p, hsa-miR-892b, hsa-miR-9-5p, hsa-miR-920, hsa-miR-922, hsa-miR-92a-1-5p, hsa-miR-92a-2-5p, hsa-miR-92a-3p, hsa-miR-92b-3p, hsa-miR-93-3p, hsa-miR-93-5p, hsa-miR-935, hsa-miR-937-5p, hsa-miR-939-5p, hsa-miR-940, hsa-miR-942-3p, hsa-miR-942-5p, hsa-miR-95-5p, hsa-miR-98-3p, hsa-miR-98-5p,
hsa-miR-99b-5p
